GO term: positive regulation of G protein-coupled receptor signaling pathway
Species: Danio rerio
Database: Gene Ontology annotations
Description: Any process that activates or increases the frequency, rate or extent of G protein-coupled receptor signaling pathway activity.
Identifier: GO:0045745
Synonyms: positive regulation of G protein coupled receptor protein signaling pathway; positive regulation of G protein coupled receptor protein signalling pathway; positive regulation of G-protein coupled receptor protein signaling pathway; positive regulation of G-protein coupled receptor protein signalling pathway; positive regulation of G-protein-coupled receptor protein signaling pathway; positive regulation of G-protein-coupled receptor protein signalling pathway
Parent terms: is a regulation of G protein-coupled receptor signaling pathway; is a positive regulation of signal transduction
Regulates: positively regulates G protein-coupled receptor signaling pathway
Child terms with annotated genes: positive regulation of adenylate cyclase-activating G protein-coupled receptor signaling pathway (3)
Aspect: biological process
Evidence codes: IBA biological aspect of ancestor; ISS sequence or structural similarity

Genes annotated directly (2):
- rln3b (relaxin 3b): involved in, IBA
- slc39a14 (solute carrier family 39 member 14): involved in, ISS

Further genes annotated to more specific terms (3):
mrap, mrap2b, nme3
